microRNA set: Srrm4
Species: Mus musculus
Database: miEAA, miRTarBase mature

microRNAs (9):
mmu-miR-743b-3p mmu-miR-3065-5p mmu-let-7b-5p mmu-miR-743a-3p mmu-miR-3087-3p mmu-miR-302c-3p mmu-miR-324-3p mmu-miR-672-5p mmu-miR-5114
